# centronuclear myopathy X-linked

Organism: Danio rerio
Source: Alliance of Genome Resources disease annotations
Evidence codes: IEA electronic annotation; TAS traceable author statement

A centronuclear myopathy that has material basis in X-linked inheritance of mutations in MTM1 on Xq28.

Associated genes (12):
- mtm1 (myotubularin 1): implicated, TAS (zf711) PMID:35844027; TAS (zf711) PMID:37490339 | implicated via orthology, IEA based on MTM1 (Hsa), YMR1 (Sce), mtm (Dme)
- mtmr1a (myotubularin related protein 1a): implicated via orthology, IEA based on YMR1 (Sce), mtm (Dme)
- mtmr1b (myotubularin related protein 1b): implicated via orthology, IEA based on YMR1 (Sce), mtm (Dme)
- mtmr2 (myotubularin related protein 2): implicated via orthology, IEA based on YMR1 (Sce), mtm (Dme)
- mtmr3 (myotubularin related protein 3): implicated via orthology, IEA based on YMR1 (Sce)
- mtmr4 (myotubularin related protein 4): implicated via orthology, IEA based on YMR1 (Sce)
- mtmr6 (myotubularin related protein 6): implicated via orthology, IEA based on YMR1 (Sce)
- mtmr7a (myotubularin related protein 7a): implicated via orthology, IEA based on YMR1 (Sce)
- mtmr7b (myotubularin related protein 7b): implicated via orthology, IEA based on YMR1 (Sce)
- mtmr8 (myotubularin related protein 8): implicated via orthology, IEA based on YMR1 (Sce)
- mtmr9 (myotubularin related protein 9): implicated via orthology, IEA based on YMR1 (Sce)
- zgc:154055 (zgc:154055): implicated via orthology, IEA based on YMR1 (Sce)

Identifier: DOID:0111225
Synonyms: CNMX; MTMX; XLCNM; X-linked myotubular myopathies; X-linked myotubular myopathy; XLMTM
Parent terms: is a centronuclear myopathy; is a congenital structural myopathy
